Therapeutic Target Database, literature-reported target

Drugs by highest clinical status
Investigative: 2-hydroxyisoquinoline-1,3(2H,4H)-dione (inhibitor); 3-hydroxyquinazoline-2,4(1H,3H)-dione (inhibitor)

Function: Endonuclease that specifically degrades the RNA of RNA- DNA hybrids.
EC number: EC 2.7.7.49
Synonyms: Retroviral ribonuclease H; RNase H (600-1159); RNH1
Gene: HIV RNH
Target: Human immunodeficiency virus Ribonuclease H (HIV RNH)
